sphingosine BOSS
Homo sapiens, Enrichr library DSigDB

Set type: genes related to a drug: targets, kinase assay hits, perturbation signatures and literature links
Resource: http://tanlab.ucdenver.edu/DSigDB/DSigDBv1.0/

Genes (71):
- ABCA1 (ATP binding cassette subfamily A member 1)
- ACER2 (alkaline ceramidase 2)
- AKR1B1 (aldo-keto reductase family 1 member B)
- APAF1 (apoptotic peptidase activating factor 1)
- APP (amyloid beta precursor protein)
- ASAH2 (N-acylsphingosine amidohydrolase 2)
- ATP8A2 (ATPase phospholipid transporting 8A2)
- AURKB (aurora kinase B)
- BBS9 (Bardet-Biedl syndrome 9)
- BCL2 (BCL2 apoptosis regulator)
- CASP3 (caspase 3)
- CASP9 (caspase 9)
- CBX8 (chromobox 8)
- CCR6 (C-C motif chemokine receptor 6)
- CDT1 (chromatin licensing and DNA replication factor 1)
- CERK (ceramide kinase)
- CERS2 (ceramide synthase 2)
- CERS5 (ceramide synthase 5)
- CLTB (clathrin light chain B)
- COPS5 (COP9 signalosome subunit 5)
- CTSA (cathepsin A)
- DDR2 (discoidin domain receptor tyrosine kinase 2)
- DECR1 (2,4-dienoyl-CoA reductase 1)
- ENPP7 (ectonucleotide pyrophosphatase/phosphodiesterase 7)
- EPHB2 (EPH receptor B2)
- GBA1 (glucosylceramidase beta 1)
- GNA15 (G protein subunit alpha 15)
- IL6 (interleukin 6)
- INS (insulin)
- KCNQ1 (potassium voltage-gated channel subfamily Q member 1)
- LCN1 (lipocalin 1)
- LDHA (lactate dehydrogenase A)
- MAPK3 (mitogen-activated protein kinase 3)
- MBTPS1 (membrane bound transcription factor peptidase, site 1)
- MCL1 (MCL1 apoptosis regulator, BCL2 family member)
- MMVP1 (myxomatous mitral valve prolapse 1)
- MTR (5-methyltetrahydrofolate-homocysteine methyltransferase)
- NELFCD (negative elongation factor complex member C/D)
- NPC1 (NPC intracellular cholesterol transporter 1)
- NSG1 (neuronal vesicle trafficking associated 1)
- OPTN (optineurin)
- PAPSS1 (3'-phosphoadenosine 5'-phosphosulfate synthase 1)
- PAPSS2 (3'-phosphoadenosine 5'-phosphosulfate synthase 2)
- PGP (phosphoglycolate phosphatase)
- PNPLA3 (patatin like domain 3, 1-acylglycerol-3-phosphate O-acyltransferase)
- POLD4 (DNA polymerase delta 4, accessory subunit)
- PPARG (peroxisome proliferator activated receptor gamma)
- PRRT2 (proline rich transmembrane protein 2)
- PTK2B (protein tyrosine kinase 2 beta)
- RAC1 (Rac family small GTPase 1)
- RAD52 (RAD52 DNA repair protein)
- RHO (rhodopsin)
- RNASEH2A (ribonuclease H2 subunit A)
- S1PR2 (sphingosine-1-phosphate receptor 2)
- S1PR3 (sphingosine-1-phosphate receptor 3)
- SCD (stearoyl-CoA desaturase)
- SLC25A20 (solute carrier family 25 member 20)
- SMPD1 (sphingomyelin phosphodiesterase 1)
- SMPD2 (sphingomyelin phosphodiesterase 2)
- SMPD3 (sphingomyelin phosphodiesterase 3)
- SOX3 (SRY-box transcription factor 3)
- SPTLC1 (serine palmitoyltransferase long chain base subunit 1)
- SPTLC2 (serine palmitoyltransferase long chain base subunit 2)
- STAT3 (signal transducer and activator of transcription 3)
- TAAR1 (trace amine associated receptor 1)
- TAOK1 (TAO kinase 1)
- TDP1 (tyrosyl-DNA phosphodiesterase 1)
- TNF (tumor necrosis factor)
- TNFRSF10B (TNF receptor superfamily member 10b)
- UBE2N (ubiquitin conjugating enzyme E2 N)
- UGCG (UDP-glucose ceramide glucosyltransferase)
